2-dehydro-3-deoxy-6-phosphogalactonate aldolase activity
Escherichia coli K-12, Gene Ontology annotations

Catalysis of the reaction: 6-phospho-2-dehydro-3-deoxy-D-galactonate = D-glyceraldehyde 3-phosphate + pyruvate.

Identifier: GO:0008674
Synonyms: 2-dehydro-3-deoxyphosphogalactonate aldolase activity
Parent terms: is a aldehyde-lyase activity
Aspect: molecular function
Evidence codes: IBA biological aspect of ancestor; IDA direct assay; IEA electronic annotation

Genes annotated directly (1):
- dgoA (2-dehydro-3-deoxy-6-phosphogalactonate aldolase): enables, IDA PMID:17981470; IEA; IBA
